Organism: Homo sapiens
Source: miEAA, NPInter precursor

microRNAs (2):
- hsa-mir-107
- hsa-mir-421

microRNA set: FKBP11
